Organism: Homo sapiens
Source: Human Phenotype Ontology gene annotations

Genes with this phenotype in their diseases (1):
- PORCN (porcupine O-acyltransferase): Focal dermal hypoplasia (ORPHA:2092, occasional)

Phenotype: Aerophagia
Repetitive air swallowing and belching and that may result in abdominal distention.
Identifier: HP:6000060
Parent terms: is a Abdominal symptom
